Set: positive regulation of DNA-templated DNA replication
Species: Homo sapiens
Database: Harmonizome dataset GO Biological Process Annotations 2023
Description: Any process that activates or increases the frequency, rate or extent of DNA-dependent DNA replication. (Gene Ontology, GO_2000105)
Link: http://amigo.geneontology.org/amigo/term/GO_2000105
Set type: biological process
Association: gene-biological process associations from curated gene annotations
Measurement: association by literature curation

Genes (11):
ATRX, CDC7, CDT1, DBF4, DBF4B, E2F7, E2F8, ENDOG, INO80, SSBP1, WIZ
